GO term: mitotic recombination
Species: Nakaseomyces glabratus CBS 138
Database: Gene Ontology annotations
Description: The exchange, reciprocal or nonreciprocal, of genetic material between one DNA molecule and a homologous DNA region that occurs during mitotic cell cycles.
Identifier: GO:0006312
Parent terms: is a DNA recombination
Child terms with annotated genes: gene conversion at mating-type locus (7)
Aspect: biological process
Evidence codes: IEA electronic annotation

Genes annotated directly (1):
- CAGL0I05544g: acts upstream of or within, IEA

Further genes annotated to more specific terms (7):
- CAGL0G06666g
- CAGL0L00363g
- RAD50 (MRX complex DNA-binding subunit)
- CAGL0J08250g
- CAGL0E00473g
- MSH2 (mismatch repair ATPase MSH2)
- CAGL0J09526g
